Organism: Danio rerio
Source: Gene Ontology annotations
Aspect: molecular function
Evidence codes: IBA biological aspect of ancestor

Genes annotated directly (1):
- aifm2 (AIF family member 2, ferroptosis suppressor): enables, IBA

GO term: electron-transferring-flavoprotein dehydrogenase activity
Catalysis of the reaction: a ubiquinone + reduced [electron-transfer flavoprotein] = a ubiquinol + H+ + oxidized [electron-transfer flavoprotein].
Identifier: GO:0004174
Parent terms: is a electron transfer activity; is a oxidoreductase activity, acting on the CH-NH group of donors, quinone or similar compound as acceptor
